Organism: Homo sapiens
Source: GeneSigDB
Tissue: Colon
Study organism: Human
Platform: affy_U133Plus2
Source paper: PMID 19356222, SuppTable61

Genes (17):
- TRO (trophinin)
- TGM4 (transglutaminase 4)
- RAMP3 (receptor activity modifying protein 3)
- VAV3 (vav guanine nucleotide exchange factor 3)
- AREG (amphiregulin)
- SLCO2B1 (solute carrier organic anion transporter family member 2B1)
- SYTL3 (synaptotagmin like 3)
- PCDH18 (protocadherin 18)
- TAFA2 (TAFA chemokine like family member 2)
- NPR2 (natriuretic peptide receptor 2)
- ADAMTS1 (ADAM metallopeptidase with thrombospondin type 1 motif 1)
- PROM2 (prominin 2)
- TLR8 (toll like receptor 8)
- AHSG (alpha 2-HS glycoprotein)
- CYP4F8 (cytochrome P450 family 4 subfamily F member 8)
- NDRG3 (NDRG family member 3)
- ERG (ETS transcription factor ERG)

Signature: Colon_Daemen09_21genes
SuppTable 6 METASTASIS: 18 genes and 3 CNVs selected by MG 1 M=microarray data; G=genomic data; 2 number of occurrences of the gene/CNV in the 50 LOO iterations; 3 up/down-regulation in metastasis w.r.t. no metastasis
